Gene list: Linear porokeratosis
Species: Homo sapiens
Database: Enrichr library Rare Diseases GeneRIF Gene Lists
Set type: genes associated with a disease
Resource: https://www.ncbi.nlm.nih.gov/gene/about-generif

Genes (11):
AAGAB, BLMH, EMILIN2, ENPP1, GJB2, MVK, PMVK, RECQL4, SART3, SLC17A9, SSH1
